Compound: GW7647
Species: Homo sapiens
Database: Probes & Drugs

Targets (34):
- ALDH1A1 (aldehyde dehydrogenase 1 family member A1): biochemical pActivity 4.75
- ALOX15 (arachidonate 15-lipoxygenase): biochemical pActivity 4.4
- BLM (BLM RecQ like helicase): biochemical pActivity 4.5
- BRCA1 (BRCA1 DNA repair associated): biochemical pActivity 4.3
- CASP7 (caspase 7): biochemical pActivity 4.4
- CYP1A2 (cytochrome P450 family 1 subfamily A member 2): biochemical pActivity 4.4
- CYP2C19 (cytochrome P450 family 2 subfamily C member 19): biochemical pActivity 4.6
- CYP2C9 (cytochrome P450 family 2 subfamily C member 9): biochemical pActivity 4.5
- CYP3A4 (cytochrome P450 family 3 subfamily A member 4): biochemical pActivity 5.4
- FABP2 (fatty acid binding protein 2): biochemical pActivity 5.89
- FTL (ferritin light chain): biochemical pActivity 4.75
- GMNN (geminin DNA replication inhibitor): biochemical pActivity 4.9
- HIF1A (hypoxia inducible factor 1 subunit alpha): biochemical pActivity 5.3
- HSD17B10 (hydroxysteroid 17-beta dehydrogenase 10): biochemical pActivity 4.7
- LEF: biochemical pActivity 7.6
- LMNA (lamin A/C): biochemical pActivity 4.7
- MAPK1 (mitogen-activated protein kinase 1): biochemical pActivity 4.4
- MAPT (microtubule associated protein tau): biochemical pActivity 4.75
- NFKB1 (nuclear factor kappa B subunit 1): biochemical pActivity 4.85
- NFO: biochemical pActivity 4.45
- NPSR1 (neuropeptide S receptor 1): biochemical pActivity 5.0
- NR1H4 (nuclear receptor subfamily 1 group H member 4): biochemical pActivity 5.31
- PMP22 (peripheral myelin protein 22): biochemical pActivity 4.07
- POLB (DNA polymerase beta): biochemical pActivity 4.45
- PPARA (peroxisome proliferator activated receptor alpha): agonist; biochemical pActivity 8.2; cellular pActivity 8.17
- PPARD (peroxisome proliferator activated receptor delta): biochemical pActivity 5.54; cellular pActivity 5.21
- PPARG (peroxisome proliferator activated receptor gamma): biochemical pActivity 6.75; cellular pActivity 5.98
- PRPF19 (pre-mRNA processing factor 19): cellular pActivity 6.75
- RECQL (RecQ like helicase): biochemical pActivity 4.65
- SIRT5 (sirtuin 5): biochemical pActivity 5.1
- TP53 (tumor protein p53): biochemical pActivity 4.5
- USP1 (ubiquitin specific peptidase 1): biochemical pActivity 5.3
- USP2 (ubiquitin specific peptidase 2): biochemical pActivity 4.63
- WDR48 (WD repeat domain 48): biochemical pActivity 5.3
